# MAP3K5 (mitogen-activated protein kinase kinase kinase 5)

Organism: Homo sapiens
Source: KEA3, PIPs library
Content: binding partners predicted by PIPs

Interacting proteins (18):
- PSMA7 (proteasome 20S subunit alpha 7)
- CDC25C (cell division cycle 25C)
- RAD21 (RAD21 cohesin complex component)
- CALM2 (calmodulin 2)
- NRAS (NRAS proto-oncogene, GTPase)
- CDC25A (cell division cycle 25A)
- MAPK3 (mitogen-activated protein kinase 3)
- MAP2K1 (mitogen-activated protein kinase kinase 1)
- CDC23 (cell division cycle 23)
- CCNB1 (cyclin B1)
- EIF4E (eukaryotic translation initiation factor 4E)
- YWHAB (tyrosine 3-monooxygenase/tryptophan 5-monooxygenase activation protein beta)
- MAP2K2 (mitogen-activated protein kinase kinase 2)
- PABPC1 (poly(A) binding protein cytoplasmic 1)
- GRIA1 (glutamate ionotropic receptor AMPA type subunit 1)
- SMC3 (structural maintenance of chromosomes 3)
- PSMA4 (proteasome 20S subunit alpha 4)
- CDC6 (cell division cycle 6)
